Organism: Homo sapiens
Source: Harmonizome dataset GWASdb SNP-Phenotype Associations
Set type: phenotype
Association: gene-phenotype associations by manual GWAS curation
Measurement: genetic association by data aggregation from genome-wide association and other genetic association studies

Genes (42):
- ITPA (inosine triphosphatase)
- HLA-DPB1 (major histocompatibility complex, class II, DP beta 1)
- HLA-DPA1 (major histocompatibility complex, class II, DP alpha 1)
- HLA-DQB2 (major histocompatibility complex, class II, DQ beta 2)
- TCF19 (transcription factor 19)
- DEPDC5 (DEP domain containing 5, GATOR1 subcomplex subunit)
- EHMT2 (euchromatic histone lysine methyltransferase 2)
- TAP2 (transporter 2, ATP binding cassette subfamily B member)
- HLA-DQB1 (major histocompatibility complex, class II, DQ beta 1)
- HLA-DQA2 (major histocompatibility complex, class II, DQ alpha 2)
- MIR3135B (microRNA 3135b)
- STK26 (serine/threonine kinase 26)
- CCHCR1 (coiled-coil alpha-helical rod protein 1)
- DDR1 (discoidin domain receptor tyrosine kinase 1)
- HLA-DRA (major histocompatibility complex, class II, DR alpha)
- SFTA2 (surfactant associated 2)
- GTF2H4 (general transcription factor IIH subunit 4)
- FRMD7 (FERM domain containing 7)
- ACOT9 (acyl-CoA thioesterase 9)
- SNX29 (sorting nexin 29)
- LOC643542
- EFHC2 (EF-hand domain containing 2)
- EXOC1 (exocyst complex component 1)
- HSF2 (heat shock transcription factor 2)
- DMD (dystrophin)
- KLF5 (KLF transcription factor 5)
- CDH13 (cadherin 13)
- ABTB2 (ankyrin repeat and BTB domain containing 2)
- ARHGAP15 (Rho GTPase activating protein 15)
- HS3ST3A1 (heparan sulfate-glucosamine 3-sulfotransferase 3A1)
- DROSHA (drosha ribonuclease III)
- OPCML (opioid binding protein/cell adhesion molecule like)
- SUGCT (succinyl-CoA:glutarate-CoA transferase)
- SLC1A3 (solute carrier family 1 member 3)
- LGALS13 (galectin 13)
- NR3C2 (nuclear receptor subfamily 3 group C member 2)
- LOC100505938
- NTRK2 (neurotrophic receptor tyrosine kinase 2)
- GALNTL5 (polypeptide N-acetylgalactosaminyltransferase like 5)
- CNTNAP2 (contactin associated protein 2)
- ZNF697 (zinc finger protein 697)
- PEPD (peptidase D)

Gene list: chronic hepatitis
Link: http://jjwanglab.org/gwasdb/gwasdb2/gwasdb2/go_trait/HP:0200123
